Organism: Homo sapiens
Source: Gene Ontology annotations
Aspect: biological process
Evidence codes: IDA direct assay; IEA electronic annotation; IMP mutant phenotype; ISS sequence or structural similarity

Genes annotated directly (16):
- ADRB2 (adrenoceptor beta 2): involved in, ISS; IEA
- ATP5IF1 (ATP synthase inhibitory factor subunit 1): involved in, IDA (part of response to ischemia) PMID:35926043
- GATA4 (GATA binding protein 4): involved in, ISS; IEA
- GPR35 (G protein-coupled receptor 35): involved in, IDA (part of response to ischemia; part of adenylate cyclase-inhibiting G protein-coupled receptor signaling pathway) PMID:35926043
- HAND2 (heart and neural crest derivatives expressed 2): involved in, ISS; IEA
- MDK (midkine): involved in, IMP PMID:19060126; ISS; IEA
- MIR106B (microRNA 106b): involved in, ISS (part of cellular response to hypoxia)
- MIR145 (microRNA 145): involved in, IDA (part of cellular response to oxidative stress) PMID:23028672; ISS (part of cellular response to calcium ion)
- MIR199A1 (microRNA 199a-1): involved in, ISS (occurs in regular atrial cardiac myocyte; occurs in adult organism); ISS (occurs in ventricular cardiac muscle cell; occurs in neonate stage)
- MIR19B1 (microRNA 19b-1): acts upstream of, ISS (occurs in neonate stage; part of response to endoplasmic reticulum stress)
- MIR20A (microRNA 20a): involved in, ISS (part of cellular response to hypoxia; occurs in neonate stage)
- MIR21 (microRNA 21): involved in, ISS (occurs in cardiac ventricle; part of cellular response to hydrogen peroxide)
- NKX2-5 (NK2 homeobox 5): involved in, IMP PMID:11889119; IEA
- NRG1 (neuregulin 1): involved in, IDA PMID:9553078
- NUPR1 (nuclear protein 1, transcriptional regulator): involved in, IMP PMID:20181828; ISS; IEA
- PPP1R10 (protein phosphatase 1 regulatory subunit 10): involved in, IDA PMID:23426265

Genes annotated directly: involved in, IEA (11):
AMBRA1, CFLAR, HSPB6, JAK2, NFE2L2, NOL3, NOTCH1, PAX8, PDPK1, SIRT4, SIRT5

Genes annotated directly: involved in, ISS (4):
- MIR30E (microRNA 30e)
- MIR133A1 (microRNA 133a-1)
- MIR24-1 (microRNA 24-1)
- MIR19A (microRNA 19a)

Complexes and other annotated entities (1):
- microRNA mir-214: involved in, ISS (occurs in ventricular cardiac muscle cell; occurs in neonate stage); ISS (occurs in regular atrial cardiac myocyte; part of cellular response to hypoxia; occurs in adult organism)

GO term: negative regulation of cardiac muscle cell apoptotic process
Any process that decreases the rate or extent of cardiac cell apoptotic process, a form of programmed cell death induced by external or internal signals that trigger the activity of proteolytic caspases whose actions dismantle a cardiac muscle cell and result in its death.
Identifier: GO:0010667
Synonyms: down regulation of cardiac muscle cell apoptosis; down-regulation of cardiac muscle cell apoptosis; downregulation of cardiac muscle cell apoptosis
Parent terms: is a negative regulation of striated muscle cell apoptotic process; is a regulation of cardiac muscle cell apoptotic process
Regulates: negatively regulates cardiac muscle cell apoptotic process
